nipple morphogenesis
Mus musculus, Gene Ontology annotations

The process in which the nipple is generated and organized.

Identifier: GO:0060658
Parent terms: is a anatomical structure morphogenesis; part of mammary gland morphogenesis; part of nipple development
Child terms with annotated genes: nipple sheath formation (1)
Aspect: biological process
Evidence codes: IMP mutant phenotype

Genes annotated directly (1):
- Rxfp1 (relaxin/insulin-like family peptide receptor 1): acts upstream of or within, IMP PMID:14701741; IMP PMID:15256493

Further genes annotated to more specific terms (1):
- Pthlh (parathyroid hormone-like peptide)
